# cellular response to pheromone (GO:0071444)

Organism: Drosophila melanogaster
Source: FlyEnrichr library GO Biological Process GeneRIF Predicted zscore
Set type: genes predicted for the term from their co-expression with genes already linked to it

Genes (79):
boss brp bs Ca-alpha1D cac Cadps Calx CanA1 CG17919 cpo csw Dab DCTN1-p150 dnr1 DopEcR Dscam2 EndoA Fife Gfrl Ggamma1 GluClalpha Gr33a Gr64f hppy Ir25a
Ir76b Ir84a Khc-73 lap Letm1 LIMK1 Mhcl na NaCP60E Nep1 Nep2 Nmdar1 nompC Oamb Obp69a oc Or42b Or47b Or49a Or65a Or67d Or92a Orco OSCP1 pan
Pde6 Pdp1 pHCl-1 Piezo qvr Rbp rg RhoGAP100F rtp RyR sca sdt sgg Sh siz sky slo Snmp1 Sp1 sr ss syd Syn Syt1 tim
tutl unc79 unc80 Vav
